Organism: Rattus norvegicus
Source: SMPDB, Enrichment Map gene sets
Note: members projected from human orthologs

Genes (5):
Pank1, Vnn1, Ppcdc, Enpp1, Coasy

Pathway: Pantothenate and CoA Biosynthesis
Identifier: SMP0000027
